Compound: THIOUREA
Species: Homo sapiens
Database: DSigDB
Evidence: text mining of abstracts

Genes named with it (9):
- CYCS (cytochrome c, somatic): PMID 22542795, 22324978, 21963502, 22210020, 20738136
- CYLD (CYLD lysine 63 deubiquitinase): PMID 23031495, 25017427, 20362490, 23755673, 25019578, 23901508
- ERBB2 (erb-b2 receptor tyrosine kinase 2): PMID 24734056, 20626407, 20213331, 24339250, 20108052
- F9 (coagulation factor IX): PMID 21092367, 24061901, 22384968, 19782709, 22312435
- NDUFA5 (NADH:ubiquinone oxidoreductase subunit A5): PMID 22921812, 22983604, 21311687, 22705395, 20863819
- PRG4 (proteoglycan 4): PMID 20433204, 22342233, 23032075, 22761952, 24279443
- SLC7A1 (solute carrier family 7 member 1): PMID 24376174, 22274651, 20736293, 22536281, 21416337, 25104735
- TBX1 (T-box transcription factor 1): PMID 23031495, 24892530, 23852420, 24216117, 22868378
- TYR (tyrosinase): PMID 21978680, 22068690, 23590347, 21886774, 22761952
